RNF133 (Homo sapiens): relations recorded in MSigDB transcription factor motif sets

RNF133 has its expression controlled by NR1H4; TAL1; TCF3.